protein tyrosine/serine/threonine phosphatase activity
Caenorhabditis elegans, Gene Ontology annotations

Catalysis of the reactions: protein serine + H2O = protein serine + phosphate; protein threonine phosphate + H2O = protein threonine + phosphate; and protein tyrosine phosphate + H2O = protein tyrosine + phosphate.

Identifier: GO:0008138
Parent terms: is a phosphoprotein phosphatase activity
Child terms with annotated genes: JUN kinase phosphatase activity (2); MAP kinase tyrosine/serine/threonine phosphatase activity (2)
Aspect: molecular function
Evidence codes: IBA biological aspect of ancestor; IEA electronic annotation

Genes annotated directly (1):
- C24F3.2 (protein-tyrosine-phosphatase): enables, IEA; IBA

Genes annotated directly: enables, IEA (56):
- B0207.1 (Protein-tyrosine phosphatase)
- C02B10.6 (Protein-tyrosine phosphatase)
- C04F12.8 (Protein-tyrosine-phosphatase)
- C16A3.2 (protein-tyrosine-phosphatase)
- C17H12.3 (Protein-tyrosine phosphatase)
- C33F10.8 (Tyrosine-protein phosphatase domain-containing protein)
- C33H5.16 (Protein-tyrosine phosphatase)
- C55B7.3 (Protein-tyrosine phosphatase)
- F10G8.1 (Protein-tyrosine phosphatase)
- F13D11.3 (Protein-tyrosine-phosphatase)
- F20H11.4 (Protein-tyrosine phosphatase)
- F25H5.7 (Protein-tyrosine phosphatase)
- F26A3.4 (Protein-tyrosine-phosphatase)
- F28C6.8 (Phosphatidylglycerophosphatase and protein-tyrosine phosphatase 1)
- F35C11.2 (Tyrosine-protein phosphatase domain-containing protein)
- F36H1.3 (Tyrosine-protein phosphatase)
- F36H12.10 (Protein-tyrosine phosphatase)
- F40G12.10 (Tyrosine-protein phosphatase domain-containing protein)
- F47B3.1 (Protein-tyrosine phosphatase)
- F47B3.2 (Tyrosine-protein phosphatase)
- F47B3.6 (Protein-tyrosine phosphatase)
- F47B3.7 (Protein-tyrosine phosphatase)
- F54F12.1 (WSN domain-containing protein)
- F55F8.7 (Protein-tyrosine-phosphatase)
- hpo-7 (TYR_PHOSPHATASE_2 domain-containing protein)
- K07F5.6 (Tyrosine-protein phosphatase domain-containing protein)
- K07F5.8 (Protein-tyrosine phosphatase)
- K09F6.3 (WSN domain-containing protein)
- M04G7.2 (Protein-tyrosine phosphatase;Tyrosine-protein phosphatase)
- M05B5.1 (Tyrosine-protein phosphatase domain-containing protein)
- M05D6.3 (Tyrosine-protein phosphatase domain-containing protein)
- pph-7 (Tyrosine-protein phosphatase)
- ptp-4A2 (TYR_PHOSPHATASE_2 domain-containing protein)
- ptp-8 (TYR_PHOSPHATASE_2 domain-containing protein)
- ptpn-22 (Protein-tyrosine-phosphatase)
- R155.3 (Tyrosine-protein phosphatase domain-containing protein)
- spe-54 (Tyrosine-protein phosphatase domain-containing protein)
- T04F3.3 (Tyrosine-protein phosphatase domain-containing protein)
- T13H5.1 (Receptor-type tyrosine-protein phosphatase kappa;Receptor-type tyrosine-protein phosphatase mu;protein-tyrosine-phosphatase)
- T22C1.8 (Protein-tyrosine phosphatase)
- T27A3.5 (Protein-tyrosine phosphatase)
- T28F4.3 (Protein-tyrosine phosphatase)
- VW02B12L.2 (Tyrosine-protein phosphatase domain-containing protein)
- W03F11.4 (WSN domain-containing protein)
- Y113G7C.1 (Protein-tyrosine-phosphatase)
- Y39A3A.4 (Tyrosine-protein phosphatase domain-containing protein)
- Y39B6A.30 (Protein-tyrosine-phosphatase)
- Y48G1C.5 (Tyrosine-protein phosphatase domain-containing protein)
- Y48G9A.9 (Protein-tyrosine phosphatase)
- Y54F10BM.13 (Dual specificity protein phosphatase 19)
- Y69A2AR.19 (Protein-tyrosine-phosphatase)
- Y71G12B.31 (Protein-tyrosine phosphatase;Tyrosine-protein phosphatase)
- Y80D3A.8 (Protein-tyrosine-phosphatase)
- ZK354.8 (Protein-tyrosine phosphatase)
- ZK484.7 (Protein-tyrosine phosphatase)
- ZK616.65 (Protein-tyrosine phosphatase)

Further genes annotated to more specific terms (2):
- lip-1 (Dual specificity protein phosphatase lip-1)
- vhp-1 (Tyrosine-protein phosphatase vhp-1;protein-tyrosine-phosphatase)
